# increased trophoblast giant cell number

Organism: Mus musculus
Source: Mouse Genome Informatics, Mammalian Phenotype annotations of single-gene genotypes

greater than normal number of cells of the extraembryonic cell layer that contributes to the placenta

Genes whose perturbation gives this phenotype (17):
- Bmp5 (bone morphogenetic protein 5): Bmp5<se-5RD300H>/Bmp5<se-5RD300H> PMID:5021246
- Dnmt3l (DNA methyltransferase 3-like): Dnmt3l<tm1Bes>/Dnmt3l<tm1Bes> PMID:11719692
- Dpm1 (dolichyl-phosphate mannosyltransferase subunit 1, catalytic): Dpm1<tm1b(KOMP)Wtsi>/Dpm1<tm1b(KOMP)Wtsi> PMID:29539633
- Fgfr2 (fibroblast growth factor receptor 2): Fgfr2<tm1Cxd>/Fgfr2<tm1Cxd> PMID:9435295
- Gab3 (growth factor receptor bound protein 2-associated protein 3): Gab3<em1Khoe>/Gab3<em1Khoe> PMID:31375526; Gab3<m1Khoe>/Gab3<m1Khoe> PMID:31375526
- Gt(ROSA)26Sor (gene trap ROSA 26, Philippe Soriano): Gt(ROSA)26Sor<tm1.1(Ctnna3,EGFP)Jvh>/Gt(ROSA)26Sor<tm1.1(Ctnna3,EGFP)Jvh> PMID:22534068
- Il11ra1 (interleukin 11 receptor subunit alpha 1): Il11ra1<tm1Wehi>/Il11ra1<tm1Wehi> PMID:9500603
- Itgb7 (integrin beta 7): Itgb7<tm1Cgn>/Itgb7<tm1Cgn> PMID:9421796
- Kdm6a (lysine (K)-specific demethylase 6A): Kdm6a<tm1b(EUCOMM)Jae>/Kdm6a<tm1b(EUCOMM)Jae> PMID:22826230
- Ncoa6 (nuclear receptor coactivator 6): Ncoa6<tm1Jxu>/Ncoa6<tm1Jxu> PMID:12368298
- Nodal (nodal growth differentiation factor): Nodal<TgR(MPSVNeo)413.dRob>/Nodal<TgR(MPSVNeo)413.dRob> PMID:11456449; Nodal<TgR(MPSVNeo)413.dRob>/Nodal<tm1Mku> PMID:11456449
- Plac1 (placental specific protein 1): Plac1<tm1(KOMP)Vlcg>/Plac1<tm1(KOMP)Vlcg> PMID:22729990; Plac1<tm1(KOMP)Vlcg>/Plac1<+> PMID:22729990
- Socs3 (suppressor of cytokine signaling 3): Socs3<tm1Wsa>/Socs3<tm2.1Wsa> PMID:12754505; Socs3<tm1Wsa>/Socs3<tm1Wsa> PMID:11481489
- Sox2 (SRY (sex determining region Y)-box 2): Sox2<tm1.2Vlcg>/Sox2<tm1.2Vlcg> PMID:23029233; Sox2<tm1.1Vep>/Sox2<tm1.2Vlcg> PMID:23029233
- Syna (syncytin a): Syna<tm1.1Ics>/Syna<tm1.1Ics> PMID:19564597
- Txnrd1 (thioredoxin reductase 1): Txnrd1<tm1.1Ees>/Txnrd1<tm1.1Ees> PMID:17697936
- Vps53 (VPS53 GARP complex subunit): Vps53<tm1Xtz>/Vps53<tm1Xtz> PMID:18511934

Identifier: MP:0009397
Parent terms: is a abnormal trophoblast giant cell morphology
